ALDH3B1 (Homo sapiens): relations recorded in curated interaction databases

ALDH3B1 interacts with ALDH3B2 (IntAct/BioGRID) [PMID 26186194, 28514442, 33961781]; ALG3 (IntAct/BioGRID) [PMID 26186194, 28514442, 33961781]; APOL2 (BioGRID) [PMID 26186194]; ASTN2 (BioGRID) [PMID 33961781]; ATG7 (BioGRID) [PMID 33961781]; B4GALT2 (BioGRID) [PMID 33961781]; BAG3 (BioGRID) [PMID 23824909, 33961781]; BAG5 (BioGRID) [PMID 26186194]; BLTP3A (BioGRID) [PMID 33961781]; CACNG4 (BioGRID) [PMID 33961781]; CDK20 (BioGRID) [PMID 33961781]; CHIA (BioGRID) [PMID 33961781]; CHIT1 (IntAct/BioGRID) [PMID 28514442, 33961781]; COQ5 (BioGRID) [PMID 33961781]; CTR9 (IntAct/BioGRID) [PMID 26496610]; CYSRT1 (IntAct/BioGRID) [PMID 32296183]; DMWD (IntAct/BioGRID) [PMID 28514442, 33961781]; DNAJA2 (BioGRID) [PMID 33961781]; EEF1AKMT3 (BioGRID) [PMID 33961781]; EGFR (BioGRID) [PMID 25754235]; EIF2AK4 (BioGRID) [PMID 33961781]; FAM174A (BioGRID) [PMID 33961781]; FAS (BioGRID) [PMID 33961781]; FBXL12 (BioGRID) [PMID 26124079]; FMN2 (IntAct/BioGRID) [PMID 28514442, 33961781].
ALDH3B1 interacts with GFAP (BioGRID) [PMID 33961781, 34079125]; GNAI2 (BioGRID) [PMID 33961781]; GP9 (BioGRID) [PMID 33961781]; GPN3 (BioGRID) [PMID 33961781]; GPR182 (BioGRID) [PMID 33961781]; HK2 (BioGRID) [PMID 33961781]; HNF4A (BIND) [PMID 14988562]; HNRNPH1 (BioGRID) [PMID 26760575]; HSD17B10 (BioGRID) [PMID 22496890]; HSPA1A (BioGRID) [PMID 33961781]; HSPA1B (BioGRID) [PMID 33961781]; HSPA1L (BioGRID) [PMID 26186194]; HSPA2 (BioGRID) [PMID 33961781]; HSPA7 (BioGRID) [PMID 33961781]; HSPA8 (BioGRID) [PMID 33961781]; INF2 (BioGRID) [PMID 33961781]; INTS14 (BioGRID) [PMID 33961781]; IREB2 (IntAct/BioGRID) [PMID 28514442, 33961781]; KIFBP (BioGRID) [PMID 33961781]; KRT31 (IntAct/BioGRID) [PMID 25416956]; KRT34 (IntAct/BioGRID) [PMID 32296183]; KRT40 (IntAct/BioGRID) [PMID 25416956]; KRTAP1-1 (IntAct/BioGRID) [PMID 32296183]; KRTAP1-3 (IntAct/BioGRID) [PMID 32296183]; KRTAP10-3 (BioGRID) [PMID 25416956].
ALDH3B1 interacts with KRTAP10-5 (IntAct/BioGRID) [PMID 25416956]; KRTAP10-7 (IntAct/BioGRID) [PMID 25416956]; KRTAP10-8 (IntAct/BioGRID) [PMID 25416956, 32296183]; KRTAP10-9 (IntAct/BioGRID) [PMID 25416956]; KRTAP12-3 (IntAct/BioGRID) [PMID 32296183]; KRTAP3-3 (IntAct/BioGRID) [PMID 32296183]; KRTAP4-2 (IntAct/BioGRID) [PMID 25416956]; KRTAP5-9 (IntAct/BioGRID) [PMID 32296183]; LACRT (BioGRID) [PMID 26186194]; LILRA3 (BioGRID) [PMID 26186194]; MADD (BioGRID) [PMID 33961781]; MARCHF7 (BioGRID) [PMID 33961781]; MID2 (IntAct/BioGRID) [PMID 32296183]; MTR (BioGRID) [PMID 33961781]; NAGA (BioGRID) [PMID 33961781]; NME3 (BioGRID) [PMID 33961781]; NMNAT2 (BioGRID) [PMID 33961781]; NOS2 (BioGRID) [PMID 23438482]; NOTCH2NLA (IntAct/BioGRID) [PMID 25416956]; NSUN5P1 (BioGRID) [PMID 33961781]; NUBP2 (BioGRID) [PMID 33961781]; NUP155 (IntAct/BioGRID) [PMID 28514442, 33961781]; OBSL1 (IntAct/BioGRID) [PMID 26186194, 28514442, 33961781]; PASK (BioGRID) [PMID 33961781]; PIK3R2 (BioGRID) [PMID 33961781].
ALDH3B1 interacts with PIK3R3 (IntAct/BioGRID) [PMID 28514442, 33961781]; PPIP5K1 (BioGRID) [PMID 33961781]; PPM1A (IntAct/BioGRID) [PMID 28514442, 33961781]; PRSS8 (BioGRID) [PMID 33961781]; RAMP3 (BioGRID) [PMID 33961781]; RNF123 (BioGRID) [PMID 26186194]; SBF1 (BioGRID) [PMID 33961781]; SELENOT (IntAct/BioGRID) [PMID 28514442, 33961781]; SEZ6L2 (BioGRID) [PMID 33961781]; SLC1A1 (BioGRID) [PMID 33961781]; SLC9A6 (IntAct/BioGRID) [PMID 28514442, 33961781]; SPHK1 (BioGRID) [PMID 33961781]; STUB1 (BioGRID) [PMID 33961781]; TAF9 (BioGRID) [PMID 26186194]; TANGO6 (BioGRID) [PMID 33961781]; TARS3 (IntAct/BioGRID) [PMID 28514442, 33961781]; TCP1 (BioGRID) [PMID 33961781]; TLK2 (BioGRID) [PMID 33961781]; TNFRSF10A (IntAct/BioGRID) [PMID 28514442]; TRIM65 (BioGRID) [PMID 26186194]; TSC22D3 (BioGRID) [PMID 26186194]; TUBA1A (BioGRID) [PMID 33961781]; TUBA1C (BioGRID) [PMID 33961781]; TUBA4A (BioGRID) [PMID 33961781]; TUBB1 (BioGRID) [PMID 26186194].
ALDH3B1 interacts with UBA6 (IntAct/BioGRID) [PMID 28514442, 33961781]; UBAC1 (BioGRID) [PMID 33961781]; USP32 (IntAct/BioGRID) [PMID 28514442, 33961781]; WDR6 (BioGRID) [PMID 33961781]; WDR73 (IntAct/BioGRID) [PMID 26186194, 28514442, 33961781]; WDTC1 (BioGRID) [PMID 33961781]; WRAP53 (BioGRID) [PMID 33961781]; ZMYM4 (BioGRID) [PMID 33961781]; ZNG1B (BioGRID) [PMID 33961781]; ZNG1C (BioGRID) [PMID 33961781].